# GDP-mannose biosynthesis

Organism: Homo sapiens
Source: HumanCyc, ConsensusPathDB

Genes (6):
GMPPA, GMPPB, GPI, MPI, PMM1, PMM2
